Organism: Homo sapiens
Source: Human Phenotype Ontology gene annotations

Genes with this phenotype in their diseases (1):
- GATM (glycine amidinotransferase): L-Arginine:glycine amidinotransferase deficiency (ORPHA:35704, frequent); AGAT deficiency (OMIM:612718, 2/2)

Phenotype: Decreased urine guanidinoacetic acid level
The concentration of guanidinoacetic acid in the urine, normalized for urine concentration, is below the lower limit of normal.
Identifier: HP:0034888
Parent terms: is a Abnormal urine guanidinoacetic acid level
